# isoleucine transport

Organism: Gallus gallus
Source: Gene Ontology annotations
Aspect: biological process
Evidence codes: IEA electronic annotation

The directed movement of isoleucine, (2R*,3R*)-2-amino-3-methylpentanoic acid, into, out of or within a cell, or between cells, by means of some agent such as a transporter or pore.

Genes annotated directly (2):
- SLC43A2 (solute carrier family 43 member 2): involved in, IEA
- SLC7A5 (solute carrier family 7 member 5): involved in, IEA

Identifier: GO:0015818
Parent terms: is a branched-chain amino acid transport; is a neutral amino acid transport
